Organism: Rattus norvegicus
Source: miEAA, miRWalk GO mature

microRNAs (7):
- rno-miR-130a-3p
- rno-miR-290
- rno-miR-30a-5p
- rno-miR-30b-5p
- rno-miR-30c-5p
- rno-miR-30e-5p
- rno-miR-382-5p

microRNA set: GO0009968 negative regulation of signal transduction
